Organism: Homo sapiens
Source: Harmonizome dataset GeneRIF Biological Term Annotations
Set type: biological term
Association: gene-biological term associations from literature-supported statements describing functions of genes
Measurement: association by literature curation

Genes (9):
- AIRE (autoimmune regulator)
- ANXA2 (annexin A2)
- IPO13 (importin 13)
- KRT16 (keratin 16)
- KRT17 (keratin 17)
- KRT6A (keratin 6A)
- MAPK1 (mitogen-activated protein kinase 1)
- MAPK3 (mitogen-activated protein kinase 3)
- STAT3 (signal transducer and activator of transcription 3)

Set: k17
